Organism: Homo sapiens
Source: Harmonizome dataset GlyGen Glycosylated Proteins
Set type: glycan
Association: protein-ligand (chemical) associations curated from protein association studies
Measurement: association by literature curation

Genes (85):
ADAM17, AHSG, AMBP, ANO6, APOD, APOH, AZGP1, BGN, C9, CALB1, CD276, CD59, CFB, CFH, CFHR1, COL12A1, COL6A1, COL6A2, COL6A3, CP, CTSC, DCN, DSC2, F13B, F2,
F3, FBN1, FGB, FGG, FKBP10, FMOD, FN1, HP, HPX, HSPG2, HYOU1, IGHA1, IGHA2, IGHG1, IGHM, IL1RAP, ITGA1, ITGA2, ITGA6, ITIH3, JCHAIN, LAMA4, LAMA5, LAMC1, LAMP1,
LAMP2, LRP1, LRPAP1, LTBP2, LTF, MASP1, NPC1, NRG1, OGN, OLFML3, PDIA2, PIGR, PIP, PLOD1, PLXNB2, POSTN, PRELP, PRKDC, PTGDS, RCAN1, SCARB2, SERPINA1, SERPINA3, SERPINC1, SGCG,
SPARC, SSR1, ST3GAL1, STT3B, THBS1, THBS2, TSPAN3, UMOD, VTN, VWF

Set: G46902YN
Link: https://glygen.org/glycan/G46902YN
